# TMEM86B

Organism: Homo sapiens
Source: miEAA, NPInter precursor

microRNAs (2):
hsa-mir-107, hsa-mir-6838
